Disease: autosomal recessive cerebral arteriopathy with subcortical infarcts and leukoencephalopathy 2
Species: Danio rerio
Database: Alliance of Genome Resources disease annotations
Description: A CADASIL characterized by alopecia, spondylosis, and progressive motor dysfunction and dementia. Onset is usually in the second or third decade that has material basis in homozygous or compound heterozygous mutation in the HTRA1 gene on chromosome 10q26.
Identifier: DOID:0061228
Synonyms: CARASIL2; CARASIL syndrome 2; CEREBRAL AUTOSOMAL RECESSIVE ARTERIOPATHY WITH SUBCORTICAL INFARCTS AND LEUKOENCEPHALOPATHY; Cerebrovascular Disease with Thin Skin, Alopecia, and Disc Disease; Familial Young-Adult-Onset Arteriosclerotic Leukoencephalopathy with Alopecia and Lumbago without Arterial Hypertension; HTRA1-RELATED CEREBRAL SMALL VESSEL DISEASE
Parent terms: is a autosomal recessive disease; is a spinal disease; is a CADASIL; is a cerebral infarction; is a Leukoencephalopathies; is a alopecia
Evidence codes: IEA electronic annotation

Associated genes (2):
- htra1a (HtrA serine peptidase 1a): implicated via orthology, IEA based on HTRA1 (Hsa)
- htra1b (HtrA serine peptidase 1b): implicated via orthology, IEA based on HTRA1 (Hsa)
